# calmodulin-lysine N-methyltransferase activity

Organism: Macaca mulatta
Source: Gene Ontology annotations
Aspect: molecular function
Evidence codes: IBA biological aspect of ancestor; IEA electronic annotation

Catalysis of the reaction: S-adenosyl-L-methionine + calmodulin L-lysine = S-adenosyl-L-homocysteine + calmodulin N6-methyl-L-lysine.

Genes annotated directly (1):
- CAMKMT (calmodulin-lysine N-methyltransferase): enables, IEA; IBA

Identifier: GO:0018025
Parent terms: is a protein-lysine N-methyltransferase activity
